Gene list: GOBP_COPI_COATED_VESICLE_BUDDING
Species: Homo sapiens
Database: MSigDB 2026.2.Hs, GO biological process
Description: COPI-coated vesicle budding
Exact source: GO:0035964

Members (7):
- ARFGAP3 (ARF GTPase activating protein 3)
- TMED9 (transmembrane p24 trafficking protein 9)
- TMED2 (transmembrane p24 trafficking protein 2)
- ARFGAP2 (ARF GTPase activating protein 2)
- TMED10 (transmembrane p24 trafficking protein 10)
- ARF1 (ARF GTPase 1)
- GBF1 (golgi brefeldin A resistant guanine nucleotide exchange factor 1)
